sperm individualization complex
Homo sapiens, Harmonizome dataset COMPARTMENTS Text-mining Protein Localization Evidence Scores

A macromolecular complex that includes cytoskeletal components and part of the cell membrane. Forms at the nuclear end of a male germline syncytium, or cyst, and translocates the over the length of the syncytium in the course of sperm individualization. Each complex contains an array of 64 investment cones, one per nucleus, that move synchronously along the spermatogenic cyst. (Gene Ontology, GO_0070864)

Set type: cellular component
Association: protein-cellular component associations from automated text-mining of biomedical literature
Measurement: association by text-mining

Genes (7):
TBCEL, TBCE, HSPA8, DCTN1, ATP11A, TPM1, CSN1S1
